Organism: Homo sapiens
Source: miEAA, NPInter precursor

microRNAs (2):
- hsa-mir-99a
- hsa-mir-24-1

microRNA set: MAU2
